Pathway: Imipramine Action Pathway
Species: Mus musculus
Database: SMPDB, Enrichment Map gene sets
Identifier: SMP0000422
Note: members projected from human orthologs

Genes (29):
Htr1a, Slc6a4, Grin1, Atp1b3, Cacnb1, Cyp3a16, Atp1b2, Slc6a3, Pomc, Oprm1, Drd1, Cyp2d22, Chrnb2, Cacna2d2, Atp1a1, Chrna4, Cyp1a2, Cyp2c50, Atp1a2, Atp1b1, Scn10a, Atp1a3, Pcsk2, Slc6a2, Adra1a,
Kcnd2, Scn1b, Grin2a, Cacna1a
